Organism: Homo sapiens
Source: miEAA, SM2miR mature

microRNAs (1):
hsa-let-7f-5p

microRNA set: Letrozole
